Ncoa5 (nuclear receptor coactivator 5)
Mus musculus, TFLink, small-scale evidence

Targets (1):
- Myc (Myc proto-oncogene, bHLH transcription factor): inferred by curator [TRRUST]; PMID 15073177, 29087512
